Organism: Homo sapiens
Source: DISEASES (Jensen lab), experiments channel; confidence from 1 to 5

Genes annotated directly: confidence 2, TIGA (11):
FAM167A, EGLN2, ACTMAP, MIA, RAB4B, COQ8B, ITPKC, SNRPA, BLK, NUMBL, LTBP4

Genes annotated directly: confidence 1, TIGA (24):
HSPA6, MMP9, FCGR3A, HLA-DQA2, CD40, FCGR2A, PSMB9, PLXNA2, NCOA5, TAP2, HLA-DQB2, SLC12A5, KIF25, PSMB8, PRIMPOL, HLA-DOB, CASP3, AFDN, CENPU, FRMD1, ACSL1, CYP2A6, TAP1, CDH22

Term: Kawasaki disease
A lymphadenitis characterized by swelling of cervical lymph nodes in infants and young children and inflammation of medium-sized blood vessels and that symptoms of fever, congestion of ocular conjunctivae, reddening of lips, reddening of oral cavity, protuberance of tongue papillae and edema of extremities.
Identifier: DOID:13378
Synonyms: acute febrile MCLS; acute febrile mucocutaneous lymph node syndrome; infantile polyarteritis; Kawasaki's disease; Kawasaki syndrome; KD
Parent terms: is a lymphadenitis; is a syndrome; is a vasculitis; is a vascular skin disease
